GO term: phenylethylamine catabolic process
Species: Homo sapiens
Database: Gene Ontology annotations
Description: The chemical reactions and pathways resulting in the breakdown of phenylethylamine, an amine with pharmacological properties similar to those of amphetamine, occurs naturally as a neurotransmitter in the brain, and is present in chocolate and oil of bitter almonds.
Identifier: GO:0019607
Synonyms: phenylethylamine breakdown; phenylethylamine catabolism; phenylethylamine degradation
Parent terms: is a biogenic amine catabolic process; is a phenylethylamine metabolic process; is a primary amino compound catabolic process
Aspect: biological process
Evidence codes: IBA biological aspect of ancestor

Genes annotated directly (2):
- MAOB (monoamine oxidase B): involved in, IBA
- MAOA (monoamine oxidase A): involved in, IBA
